Organism: Mus musculus
Source: Gene Ontology annotations
Aspect: biological process
Evidence codes: IEA electronic annotation; ISO sequence orthology; ISS sequence or structural similarity

Genes annotated directly (1):
- Slc25a26 (solute carrier family 25 (mitochondrial carrier, phosphate carrier), member 26): involved in, ISS; IEA; ISO

GO term: S-adenosyl-L-methionine transport
The directed movement of S-adenosylmethionine, S-(5'-adenosyl)-L-methionine, an important intermediate in one-carbon metabolism, into, out of or within a cell, or between cells, by means of some agent such as a transporter or pore.
Identifier: GO:0015805
Synonyms: S-adenosyl methionine transport; S-adenosylmethionine transport; SAM transport
Parent terms: is a sulfur compound transport
Child terms with annotated genes: S-adenosyl-L-methionine transmembrane transport (1)
